Organism: Saccharomyces cerevisiae
Source: YeastEnrichr library GO Biological Process 2018
Set type: genes annotated to a Gene Ontology biological process

Genes (54):
- LSM8 (U4/U6-U5 snRNP complex subunit LSM8)
- RFC3 (replication factor C subunit 3)
- RNY1 (ribonuclease T2)
- BFR1 (Bfr1p)
- PCC1 (chromatin DNA-binding EKC/KEOPS complex subunit PCC1)
- SMX2 (mRNA splicing protein SMX2)
- RPM2 (ribonuclease P)
- PRP16 (DEAH-box RNA helicase PRP16)
- DPB4 (DNA polymerase epsilon noncatalytic subunit)
- RFC4 (replication factor C subunit 4)
- POL30 (proliferating cell nuclear antigen)
- PRI2 (DNA primase subunit PRI2)
- LSM12 (Lsm12p)
- POL1 (DNA-directed DNA polymerase alpha catalytic subunit POL1)
- SKI2 (SKI complex RNA helicase subunit SKI2)
- MAK31 (Mak31p)
- SUV3 (ATP-dependent RNA helicase SUV3)
- RFC5 (replication factor C subunit 5)
- DIS3 (exosome catalytic subunit DIS3)
- RNT1 (ribonuclease III)
- SSD1 (mRNA-binding translational repressor SSD1)
- DBR1 (RNA lariat debranching enzyme)
- CDC9 (DNA ligase (ATP) CDC9)
- AEP3 (Aep3p)
- SPT2 (Spt2p)
- NUC1 (ribonuclease)
- LCL3 (Lcl3p)
- POL32 (DNA polymerase delta subunit POL32)
- RNH202 (Rnh202p)
- RFC2 (replication factor C subunit 2)
- NCA2 (Nca2p)
- FIR1 (Fir1p)
- DPB3 (DNA polymerase epsilon noncatalytic subunit)
- POL12 (DNA-directed DNA polymerase alpha subunit POL12)
- DNA2 (bifunctional ATP-dependent DNA helicase/ssDNA endodeoxyribonuclease DNA2)
- CLP1 (cleavage polyadenylation factor subunit CLP1)
- RNH203 (Rnh203p)
- DSS1 (exoribonuclease II)
- PRI1 (DNA primase subunit PRI1)
- BUD32 (serine/threonine protein kinase BUD32)
- MTR4 (ATP-dependent RNA helicase MTR4)
- POL2 (DNA polymerase epsilon catalytic subunit)
- MRPL3 (mitochondrial 54S ribosomal protein mL44 MRPL3)
- RNH1 (RNA-DNA hybrid ribonuclease)
- SUA5 (threonylcarbamoyladenylate synthase)
- KAE1 (tRNA N6-adenosine threonylcarbamoyltransferase)
- LSM7 (Sm-like protein LSM7)
- RTC3 (Rtc3p)
- MRH4 (ATP-dependent RNA helicase)
- POL31 (DNA-directed DNA polymerase delta subunit POL31)
- RFC1 (replication factor C subunit 1)
- SGN1 (Sgn1p)
- HCS1 (ATP-dependent 5'-3' DNA helicase HCS1)
- LSM1 (Lsm1p)

Set: RNA metabolic process (GO:0016070)
